Cell type: Glia cells, Brain
Species: Mus musculus
Database: singleCellBase
Subtypes: Olfactory ensheathing glia; Radial glia cells; Radial glia-like cells
Papers: Single-cell transcriptomic profiling of the aging Mouse brain | Generation of self-organized sensory ganglion organoids and retinal ganglion cells from fibroblasts | Conserved properties of dentate gyrus neurogenesis across postnatal development revealed by single-cell RNA sequencing
Tissue: Brain

Markers, PMID 31551601 (2):
- Gja1 (gap junction protein, alpha 1)
- Npy (neuropeptide Y)

Markers, PMID 32523990 (8):
Atoh7, Isl1, Pou4f1, Pou4f2, Pou6f2, Rbpms, Sncg, Thy1

Markers, PMID 29335606 (5):
- Wnt8b (WNT family member 8B)
- Tfap2c (transcription factor AP-2, gamma)
- Vnn1 (vanin 1)
- Rhcg (Rh family C glycoprotein)
- Hopx (HOP homeobox)
